Compound: OXANTEL
Species: Homo sapiens
Database: Probes & Drugs

Targets (11):
- ACR-16: agonist
- ADORA3 (adenosine A3 receptor): biochemical pActivity 4.66
- AR (androgen receptor): biochemical pActivity 4.58
- CHRNA4 (cholinergic receptor nicotinic alpha 4 subunit): biochemical pActivity 5.14
- KCNH2 (potassium voltage-gated channel subfamily H member 2): biochemical pActivity 5.21
- MAOA (monoamine oxidase A): biochemical pActivity 4.68
- NR1I2 (nuclear receptor subfamily 1 group I member 2): biochemical pActivity 4.7
- OPRK1 (opioid receptor kappa 1): biochemical pActivity 4.7
- PDE4D (phosphodiesterase 4D): biochemical pActivity 4.77
- PGR (progesterone receptor): biochemical pActivity 5.0
- PTGS2 (prostaglandin-endoperoxide synthase 2): biochemical pActivity 4.62
